Organism: Mus musculus
Source: Gene Ontology annotations
Aspect: biological process
Evidence codes: IBA biological aspect of ancestor; IDA direct assay; IEA electronic annotation; IEP expression pattern; IMP mutant phenotype; ISO sequence orthology

Genes annotated directly (14):
- Acvr1 (activin A receptor, type 1): involved in, IEP PMID:12151307
- B4galt1 (UDP-Gal:betaGlcNAc beta 1,4- galactosyltransferase, polypeptide 1): acts upstream of or within, IMP PMID:12714507
- Eif2ak1 (eukaryotic translation initiation factor 2 alpha kinase 1): acts upstream of or within, IMP (occurs in macrophage) PMID:17932563
- Lipa (lipase A, lysosomal acid type): acts upstream of or within, IMP PMID:28402950
- Nlrp3 (NLR family, pyrin domain containing 3): acts upstream of or within, IDA (occurs in macrophage; occurs in lung) PMID:30248149
- Nlrp6 (NLR family, pyrin domain containing 6): acts upstream of or within, IMP (occurs in macrophage; occurs in lung) PMID:30248149 | involved in, IBA
- Nupr1 (nuclear protein transcription regulator 1): acts upstream of or within, IMP PMID:14660681
- Orm1 (orosomucoid 1): involved in, IEA
- Orm2 (orosomucoid 2): involved in, IEA
- Orm3 (orosomucoid 3): involved in, IEA
- Scn11a (sodium channel, voltage-gated, type XI, alpha): involved in, IMP PMID:31534133
- Sod3 (superoxide dismutase 3, extracellular): involved in, IEA; ISO
- Tnfsf4 (tumor necrosis factor (ligand) superfamily, member 4): involved in, IMP PMID:20844189
- Vnn1 (vanin 1): involved in, IDA PMID:14966568

Further genes annotated to more specific terms (48):
- Cxcr2 (C-X-C motif chemokine receptor 2)
- Fcgr4 (Fc receptor, IgG, low affinity IV)
- Cd6 (CD6 antigen)
- Ass1 (argininosuccinate synthetase 1)
- Ctnnbip1 (catenin beta interacting protein 1)
- Fcgr3 (Fc receptor, IgG, low affinity III)
- Hpse (heparanase)
- F3 (coagulation factor III, tissue factor)
- Prcp (prolylcarboxypeptidase (angiotensinase C))
- Mptx2 (mucosal pentraxin 2)
- Ighg2a (immunoglobulin heavy constant gamma 2A)
- Vwf (Von Willebrand factor)
- Plscr1 (phospholipid scramblase 1)
- Elane (elastase, neutrophil expressed)
- Klk1b1 (kallikrein 1-related peptidase b1)
- Gata3 (GATA binding protein 3)
- F12 (coagulation factor XII (Hageman factor))
- Fcgr1 (Fc receptor, IgG, high affinity I)
- Ephb6 (Eph receptor B6)
- Ighg1 (immunoglobulin heavy constant gamma 1 (G1m marker))
- Epo (erythropoietin)
- Apcs (amyloid P component, serum)
- Trpv1 (transient receptor potential cation channel, subfamily V, member 1)
- Icam1 (intercellular adhesion molecule 1)
- Ptger3 (prostaglandin E receptor 3 (subtype EP3))
- Ext1 (exostosin glycosyltransferase 1)
- Sigirr (single immunoglobulin and toll-interleukin 1 receptor (TIR) domain)
- Fcer1a (Fc receptor, IgE, high affinity I, alpha polypeptide)
- Fcgr2b (Fc receptor, IgG, low affinity IIb)
- Crp (C-reactive protein, pentraxin-related)
- Il31ra (interleukin 31 receptor A)
- Serpinb9 (serine (or cysteine) peptidase inhibitor, clade B, member 9)
- Npff (neuropeptide FF-amide peptide precursor)
- Bdkrb2 (bradykinin receptor, beta 2)
- Ins2 (insulin II)
- Il1rn (interleukin 1 receptor antagonist)
- Mptx1 (mucosal pentraxin 1)
- Stat5b (signal transducer and activator of transcription 5B)
- Ahsg (alpha-2-HS-glycoprotein)
- Lcn2 (lipocalin 2)
- C2cd4b (C2 calcium-dependent domain containing 4B)
- Lbp (lipopolysaccharide binding protein)
- C2cd4a (C2 calcium-dependent domain containing 4A)
- Ighe (Immunoglobulin heavy constant epsilon)
- Ins1 (insulin I)
- Casp6 (caspase 6)
- Tfrc (transferrin receptor)
- Ano6 (anoctamin 6)

GO term: acute inflammatory response
Inflammation which comprises a rapid, short-lived, relatively uniform response to acute injury or antigenic challenge and is characterized by accumulations of fluid, plasma proteins, and granulocytic leukocytes. An acute inflammatory response occurs within a matter of minutes or hours, and either resolves within a few days or becomes a chronic inflammatory response.
Identifier: GO:0002526
Parent terms: is a inflammatory response
Child terms with annotated genes: kinin cascade (4); acute inflammatory response to antigenic stimulus (23); acute inflammatory response to non-antigenic stimulus (1); regulation of vascular permeability involved in acute inflammatory response (3); activation of plasma proteins involved in acute inflammatory response (1); activation of blood coagulation via clotting cascade (3); acute-phase response (18)
